Phenotype: decreased endodeoxyribonuclease activator activity
Species: Schizosaccharomyces pombe
Database: PomBase single-locus phenotype annotations
Description: A molecular function phenotype in which the activity of a endodeoxyribonuclease activator is decreased.
Identifier: FYPO:0007807
Parent terms: is a catalytic activity regulator phenotype

Genes whose perturbation gives this phenotype (1):
- ctp1 (CtIP family endonuclease): ctp1-SxxS (amino_acid_mutation, Not assayed or wild type, Enzyme assay data) PMID:33836577; ctp1deltaC (partial_amino_acid_deletion, Not assayed or wild type, Enzyme assay data) PMID:33836577; ctp1-RAA (amino_acid_mutation, Not assayed or wild type, Enzyme assay data) PMID:33836577
